GOBP_RIBONUCLEOPROTEIN_COMPLEX_BIOGENESIS
Mus musculus, MSigDB 2026.2.Mm, GO biological process

ribonucleoprotein complex biogenesis

Exact source: GO:0022613

Members (1466):
1700009N14Rik, Aatf, Abt1, Adar, Afg2a, Afg2b, Ago1, Ago2, Ago3, Ago4, Airim, Ak6, Atm, Atr, Bms1, Bop1, Bpifb4, Brix1, Bud23, Bysl, C1d, C1qbp, Cd2bp2, Cdkn2a, Celf1,
Celf2, Celf3, Celf4, Celf5, Celf6, Chaer1, Cinp, Ckap5, Clns1a, Clp1, Coil, Crnkl1, Cul4a, Cul4b, Cwf19l2, Dcaf13, Ddx10, Ddx18, Ddx20, Ddx27, Ddx28, Ddx31, Ddx39b, Ddx3x, Ddx42,
Ddx46, Ddx47, Ddx49, Ddx52, Ddx54, Ddx55, Denr, Dhx29, Dhx30, Dhx37, Dhx9, Dicer1, Dimt1, Dis3, Dkc1, Dnttip2, Drosha, Ebna1bp2, Efl1, Eif2a, Eif2d, Eif2s2, Eif2s3x, Eif2s3y, Eif3a,
Eif3b, Eif3c, Eif3d, Eif3e, Eif3f, Eif3g, Eif3h, Eif3i, Eif3j1, Eif3j2, Eif3k, Eif3l, Eif3m, Eif5, Eif5b, Eif6, Emg1, Eral1, Ercc2, Eri1, Eri2, Eri3, Esf1, Exosc1, Exosc10,
Exosc2, Exosc3, Exosc4, Exosc7, Exosc8, Exosc9, Fastkd2, Fau, Fbl, Fbll1, Fcf1, Fdxacb1, Fsaf1, Ftsj3, Gar1, Gcfc2, Gemin2, Gemin4, Gemin5, Gemin6, Gemin7, Gemin8, Glul, Gm22004, Gm22005,
Gm22013, Gm22019, Gm22021, Gm22031, Gm22042, Gm22043, Gm22044, Gm22045, Gm22054, Gm22055, Gm22056, Gm22057, Gm22060, Gm22061, Gm22062, Gm22063, Gm22067, Gm22069, Gm22070, Gm22073, Gm22078, Gm22079, Gm22082, Gm22085, Gm22087,
Gm22089, Gm22090, Gm22105, Gm22106, Gm22107, Gm22113, Gm22114, Gm22116, Gm22122, Gm22126, Gm22127, Gm22129, Gm22139, Gm22140, Gm22145, Gm22148, Gm22155, Gm22157, Gm22165, Gm22169, Gm22177, Gm22208, Gm22212, Gm22215, Gm22220,
Gm22221, Gm22226, Gm22229, Gm22236, Gm22245, Gm22248, Gm22249, Gm22251, Gm22259, Gm22260, Gm22263, Gm22264, Gm22265, Gm22279, Gm22281, Gm22283, Gm22286, Gm22287, Gm22290, Gm22294, Gm22296, Gm22297, Gm22301, Gm22302, Gm22305,
Gm22306, Gm22307, Gm22308, Gm22317, Gm22321, Gm22333, Gm22335, Gm22336, Gm22345, Gm22350, Gm22351, Gm22359, Gm22361, Gm22364, Gm22365, Gm22378, Gm22381, Gm22392, Gm22418, Gm22421, Gm22423, Gm22443, Gm22444, Gm22446, Gm22448,
Gm22450, Gm22451, Gm22452, Gm22454, Gm22456, Gm22458, Gm22472, Gm22474, Gm22476, Gm22479, Gm22491, Gm22500, Gm22502, Gm22503, Gm22507, Gm22509, Gm22513, Gm22523, Gm22534, Gm22540, Gm22542, Gm22543, Gm22549, Gm22550, Gm22557,
Gm22572, Gm22573, Gm22575, Gm22576, Gm22577, Gm22578, Gm22583, Gm22591, Gm22593, Gm22597, Gm22605, Gm22606, Gm22608, Gm22618, Gm22621, Gm22623, Gm22628, Gm22633, Gm22638, Gm22645, Gm22654, Gm22656, Gm22658, Gm22663, Gm22675,
Gm22681, Gm22685, Gm22686, Gm22699, Gm22708, Gm22713, Gm22716, Gm22717, Gm22720, Gm22733, Gm22738, Gm22739, Gm22740, Gm22741, Gm22746, Gm22747, Gm22749, Gm22753, Gm22764, Gm22766, Gm22769, Gm22779, Gm22783, Gm22805, Gm22808,
Gm22809, Gm22810, Gm22818, Gm22826, Gm22827, Gm22828, Gm22829, Gm22845, Gm22847, Gm22866, Gm22868, Gm22880, Gm22883, Gm22885, Gm22886, Gm22887, Gm22911, Gm22929, Gm22935, Gm22945, Gm22950, Gm22951, Gm22956, Gm22958, Gm22960,
Gm22965, Gm22969, Gm22970, Gm22971, Gm22973, Gm22974, Gm22975, Gm22977, Gm22978, Gm22979, Gm22984, Gm22985, Gm22995, Gm22997, Gm23000, Gm23002, Gm23003, Gm23013, Gm23021, Gm23022, Gm23025, Gm23031, Gm23032, Gm23035, Gm23038,
Gm23039, Gm23040, Gm23041, Gm23042, Gm23044, Gm23050, Gm23054, Gm23055, Gm23056, Gm23057, Gm23058, Gm23059, Gm23080, Gm23093, Gm23095, Gm23096, Gm23097, Gm23099, Gm23100, Gm23101, Gm23102, Gm23103, Gm23104, Gm23109, Gm23111,
Gm23113, Gm23116, Gm23117, Gm23118, Gm23124, Gm23125, Gm23137, Gm23138, Gm23140, Gm23142, Gm23143, Gm23144, Gm23148, Gm23151, Gm23167, Gm23169, Gm23185, Gm23186, Gm23191, Gm23194, Gm23196, Gm23199, Gm23203, Gm23205, Gm23206,
Gm23207, Gm23210, Gm23214, Gm23216, Gm23219, Gm23226, Gm23229, Gm23230, Gm23231, Gm23238, Gm23239, Gm23240, Gm23241, Gm23242, Gm23244, Gm23247, Gm23248, Gm23249, Gm23258, Gm23260, Gm23264, Gm23269, Gm23275, Gm23287, Gm23293,
Gm23294, Gm23298, Gm23302, Gm23303, Gm23308, Gm23312, Gm23316, Gm23318, Gm23322, Gm23326, Gm23330, Gm23331, Gm23336, Gm23337, Gm23341, Gm23345, Gm23349, Gm23350, Gm23354, Gm23355, Gm23369, Gm23376, Gm23378, Gm23379, Gm23390,
Gm23402, Gm23405, Gm23407, Gm23410, Gm23412, Gm23421, Gm23422, Gm23423, Gm23428, Gm23429, Gm23431, Gm23434, Gm23435, Gm23441, Gm23445, Gm23447, Gm23448, Gm23452, Gm23453, Gm23458, Gm23459, Gm23460, Gm23461, Gm23462, Gm23463,
Gm23464, Gm23467, Gm23470, Gm23483, Gm23485, Gm23494, Gm23497, Gm23502, Gm23503, Gm23506, Gm23507, Gm23509, Gm23510, Gm23511, Gm23515, Gm23516, Gm23517, Gm23518, Gm23520, Gm23523, Gm23535, Gm23538, Gm23540, Gm23545, Gm23567,
Gm23570, Gm23573, Gm23579, Gm23585, Gm23610, Gm23614, Gm23622, Gm23623, Gm23625, Gm23627, Gm23628, Gm23629, Gm23641, Gm23645, Gm23648, Gm23649, Gm23655, Gm23656, Gm23661, Gm23664, Gm23676, Gm23677, Gm23678, Gm23680, Gm23686,
Gm23690, Gm23691, Gm23692, Gm23712, Gm23714, Gm23721, Gm23725, Gm23727, Gm23730, Gm23731, Gm23733, Gm23735, Gm23737, Gm23738, Gm23741, Gm23744, Gm23754, Gm23788, Gm23790, Gm23792, Gm23793, Gm23794, Gm23796, Gm23805, Gm23814,
Gm23815, Gm23817, Gm23819, Gm23838, Gm23845, Gm23846, Gm23847, Gm23848, Gm23850, Gm23851, Gm23856, Gm23858, Gm23864, Gm23879, Gm23887, Gm23889, Gm23895, Gm23901, Gm23907, Gm23924, Gm23926, Gm23928, Gm23932, Gm23940, Gm23941,
Gm23942, Gm23947, Gm23955, Gm23958, Gm23966, Gm23970, Gm23972, Gm23975, Gm23977, Gm23980, Gm23981, Gm24002, Gm24003, Gm24004, Gm24018, Gm24030, Gm24032, Gm24035, Gm24036, Gm24037, Gm24038, Gm24041, Gm24042, Gm24043, Gm24046,
Gm24056, Gm24086, Gm24097, Gm24099, Gm24116, Gm24121, Gm24126, Gm24128, Gm24129, Gm24131, Gm24136, Gm24141, Gm24142, Gm24144, Gm24145, Gm24149, Gm24150, Gm24152, Gm24162, Gm24164, Gm24168, Gm24178, Gm24182, Gm24185, Gm24192,
Gm24198, Gm24200, Gm24202, Gm24204, Gm24207, Gm24211, Gm24218, Gm24223, Gm24234, Gm24251, Gm24254, Gm24256, Gm24259, Gm24261, Gm24263, Gm24265, Gm24267, Gm24268, Gm24274, Gm24283, Gm24285, Gm24291, Gm24292, Gm24296, Gm24304,
Gm24311, Gm24316, Gm24317, Gm24319, Gm24340, Gm24356, Gm24374, Gm24378, Gm24381, Gm24382, Gm24384, Gm24388, Gm24392, Gm24393, Gm24399, Gm24400, Gm24405, Gm24407, Gm24409, Gm24410, Gm24414, Gm24415, Gm24423, Gm24430, Gm24435,
Gm24437, Gm24445, Gm24446, Gm24448, Gm24449, Gm24456, Gm24457, Gm24459, Gm24461, Gm24464, Gm24465, Gm24468, Gm24481, Gm24490, Gm24491, Gm24492, Gm24497, Gm24499, Gm24502, Gm24504, Gm24508, Gm24517, Gm24521, Gm24522, Gm24524,
Gm24525, Gm24526, Gm24527, Gm24535, Gm24536, Gm24537, Gm24538, Gm24546, Gm24547, Gm24552, Gm24565, Gm24569, Gm24582, Gm24592, Gm24593, Gm24596, Gm24611, Gm24612, Gm24614, Gm24621, Gm24622, Gm24623, Gm24624, Gm24626, Gm24630,
Gm24631, Gm24635, Gm24646, Gm24651, Gm24655, Gm24661, Gm24666, Gm24667, Gm24668, Gm24669, Gm24671, Gm24674, Gm24676, Gm24678, Gm24686, Gm24691, Gm24695, Gm24697, Gm24701, Gm24704, Gm24707, Gm24708, Gm24716, Gm24725, Gm24735,
Gm24737, Gm24750, Gm24754, Gm24762, Gm24763, Gm24764, Gm24765, Gm24775, Gm24788, Gm24796, Gm24797, Gm24805, Gm24817, Gm24831, Gm24833, Gm24836, Gm24839, Gm24840, Gm24846, Gm24848, Gm24851, Gm24856, Gm24861, Gm24863, Gm24867,
Gm24870, Gm24871, Gm24875, Gm24878, Gm24887, Gm24890, Gm24892, Gm24897, Gm24901, Gm24905, Gm24917, Gm24919, Gm24921, Gm24922, Gm24924, Gm24925, Gm24927, Gm24928, Gm24929, Gm24940, Gm24947, Gm24965, Gm24968, Gm24977, Gm25004,
Gm25005, Gm25006, Gm25007, Gm25008, Gm25014, Gm25020, Gm25023, Gm25024, Gm25039, Gm25045, Gm25047, Gm25052, Gm25054, Gm25061, Gm25078, Gm25080, Gm25081, Gm25097, Gm25099, Gm25101, Gm25102, Gm25104, Gm25106, Gm25112, Gm25115,
Gm25124, Gm25126, Gm25130, Gm25131, Gm25132, Gm25134, Gm25135, Gm25137, Gm25140, Gm25141, Gm25142, Gm25143, Gm25147, Gm25160, Gm25163, Gm25176, Gm25177, Gm25179, Gm25184, Gm25186, Gm25189, Gm25199, Gm25201, Gm25202, Gm25204,
Gm25205, Gm25207, Gm25217, Gm25235, Gm25245, Gm25253, Gm25257, Gm25258, Gm25259, Gm25260, Gm25268, Gm25269, Gm25270, Gm25279, Gm25280, Gm25284, Gm25289, Gm25294, Gm25308, Gm25309, Gm25312, Gm25313, Gm25321, Gm25322, Gm25323,
Gm25326, Gm25327, Gm25328, Gm25332, Gm25335, Gm25337, Gm25338, Gm25354, Gm25360, Gm25362, Gm25364, Gm25380, Gm25384, Gm25390, Gm25401, Gm25411, Gm25412, Gm25414, Gm25416, Gm25421, Gm25425, Gm25431, Gm25450, Gm25453, Gm25457,
Gm25464, Gm25473, Gm25475, Gm25481, Gm25482, Gm25489, Gm25494, Gm25512, Gm25513, Gm25514, Gm25515, Gm25516, Gm25518, Gm25521, Gm25522, Gm25524, Gm25525, Gm25538, Gm25541, Gm25542, Gm25549, Gm25552, Gm25558, Gm25560, Gm25563,
Gm25565, Gm25572, Gm25577, Gm25578, Gm25579, Gm25581, Gm25587, Gm25589, Gm25596, Gm25598, Gm25599, Gm25600, Gm25609, Gm25618, Gm25619, Gm25622, Gm25623, Gm25626, Gm25627, Gm25628, Gm25629, Gm25630, Gm25633, Gm25634, Gm25637,
Gm25644, Gm25650, Gm25652, Gm25657, Gm25670, Gm25672, Gm25681, Gm25682, Gm25684, Gm25696, Gm25698, Gm25699, Gm25703, Gm25704, Gm25705, Gm25716, Gm25718, Gm25721, Gm25728, Gm25730, Gm25739, Gm25740, Gm25755, Gm25768, Gm25781,
Gm25783, Gm25784, Gm25785, Gm25792, Gm25793, Gm25794, Gm25796, Gm25797, Gm25798, Gm25799, Gm25801, Gm25805, Gm25806, Gm25810, Gm25811, Gm25812, Gm25813, Gm25814, Gm25815, Gm25818, Gm25819, Gm25827, Gm25828, Gm25831, Gm25834,
Gm25851, Gm25867, Gm25873, Gm25875, Gm25879, Gm25881, Gm25886, Gm25887, Gm25895, Gm25897, Gm25898, Gm25899, Gm25903, Gm25918, Gm25924, Gm25926, Gm25929, Gm25930, Gm25935, Gm25937, Gm25938, Gm25939, Gm25964, Gm25968, Gm25982,
Gm25985, Gm25987, Gm25995, Gm26000, Gm26002, Gm26007, Gm26008, Gm26011, Gm26017, Gm26020, Gm26022, Gm26038, Gm26044, Gm26046, Gm26049, Gm26054, Gm26055, Gm26056, Gm26057, Gm26061, Gm26062, Gm26063, Gm26064, Gm26065, Gm26066,
Gm26071, Gm26072, Gm26076, Gm26084, Gm26091, Gm26099, Gm26101, Gm26104, Gm26105, Gm26107, Gm26108, Gm26110, Gm26111, Gm26121, Gm26122, Gm26125, Gm26126, Gm26127, Gm26128, Gm26129, Gm26131, Gm26133, Gm26138, Gm26139, Gm26143,
Gm26146, Gm26150, Gm26159, Gm26164, Gm26166, Gm26176, Gm26177, Gm26178, Gm26180, Gm26181, Gm26187, Gm26189, Gm26203, Gm26204, Gm26206, Gm26207, Gm26214, Gm26226, Gm26227, Gm26228, Gm26239, Gm26240, Gm26244, Gm26245, Gm26249,
Gm26253, Gm26254, Gm26255, Gm26256, Gm26257, Gm26263, Gm26264, Gm26271, Gm26279, Gm26285, Gm26312, Gm26314, Gm26316, Gm26325, Gm26327, Gm26328, Gm26331, Gm26335, Gm26357, Gm26359, Gm26361, Gm26369, Gm26371, Gm26373, Gm26375,
Gm26378, Gm26402, Gm26403, Gm26411, Gm26420, Gm26424, Gm26425, Gm26430, Gm26435, Gm26437, Gm26439, Gm26441, Gm26442, Gm26446, Gm26449, Gm26454, Gm26468, Gm26473, Gm26478, Gm26479, Gm26485, Gm26487, Gm26497, Gm26500, Gm26501,
Gm26505, Gm27449, Greb1l, Grwd1, Gtf2h5, Gtf3a, Gtpbp10, Gtpbp4, Gtpbp6, Gtpbp8, Heatr1, Heatr3, Hnrnpm, Hsp90aa1, Hsp90ab1, Htatsf1, Imp3, Imp4, Ipo4, Ipo9, Isy1, Kat2b, Khdc4, Kri1, Krr1,
Las1l, Lsg1, Lsm2, Lsm4, Lsm6, LTO1, Ltv1, Luc7l, Luc7l2, Luc7l3, Lyar, Mak16, Malsu1, Mbnl1, Mcat, Mcts1, Mdn1, Mettl15, Mettl17, Mettl18, Mettl5, Mphosph10, Mphosph6, Mpv17l2, Mrm1,
Mrm2, Mrm3, Mrps2, Mrto4, mt-Rnr1, mt-Rnr2, Mterf3, Mterf4, Mtg1, Mtg2, Mtif2, Mtrex, Myef2, Myg1, Naf1, Nat10, Ncbp1, Ncl, Ndufab1, Ngdn, Ngrn, Nhp2, Nip7, Nle1, Nmd3,
Noa1, Nob1, Noc2l, Noc4l, Nol10, Nol11, Nol3, Nol6, Nol7, Nol8, Nol9, Nom1, Nop10, Nop14, Nop16, Nop2, Nop53, Nop56, Nop58, Nop9, Nopchap1, Npm1, Npm3, Nsa2, Nsun2,
Nsun4, Nsun5, Nsun6, Nudt16, Nufip1, Nup160, Nup88, Nvl, Pak1ip1, Pdcd11, Pdcd2, Pelp1, Pes1, Pih1d1, Pih1d2, Pin4, Pno1, Pop4, Pop5, Ppan, Prkdc, Prkra, Prmt5, Prmt7, Prpf18,
Prpf19, Prpf3, Prpf31, Prpf39, Prpf4b, Prpf6, Prpf8, Psip1, Ptbp2, Pten, Ptges3, Puf60, Pwp1, Pwp2, Ran, Rasl2-9, Rbfa, Rbis, Rbm10, Rbm34, Rbm5, Rbmx, Rcc1l, Rcl1, Rexo1,
Rexo4, Rexo5, Riok1, Riok2, Riok3, Riox1, Rmrp, Rnasel, Rnu11, Rnu12, Rnu5g, Rpf1, Rpf2, Rpl10l, Rpl11, Rpl13a, Rpl14, Rpl24, Rpl27, Rpl35, Rpl35a, Rpl37, Rpl38, Rpl5, Rpl7,
Rpl7a, Rpl7l1, Rplp0, Rpp40, Rps10, Rps11, Rps12, Rps13, Rps14, Rps15, Rps15a, Rps16, Rps17, Rps19, Rps19bp1, Rps21, Rps23, Rps24, Rps25, Rps27, Rps27a, Rps27l, Rps28, Rps3a1, Rps4x,
Rps5, Rps6, Rps7, Rps8, Rps9, Rpsa, Rpusd1, Rpusd2, Rpusd3, Rpusd4, Rrn3, Rrp1, Rrp15, Rrp1b, Rrp36, Rrp7a, Rrp9, Rrs1, Rsl24d1, Rsrp1, Ruvbl1, Ruvbl2, Sart1, Sart3, Sbds,
Scaf11, Sdad1, Sde2, Setx, Sf3a1, Sf3a2, Sf3a3, Sf3b1, Sfswap, Shq1, Sirt7, Slu7, Slx9, Smn1, Snrnp200, Snrpb, Snrpc, Snrpd1, Snrpd2, Snrpd3, Snrpe, Snrpf, Snrpg, Snu13, Spout1,
Srfbp1, Srpk1, Srpk2, Srpk3, Srsf1, Srsf10, Srsf12, Srsf6, Strap, Surf6, Taf9, Tarbp2, Tbl3, Tdrd6, Tfb1m, Tfb2m, Tma16, Trmt112, Tsn, Tsnax, Tsr1, Tsr2, Tsr3, Tssc4, Tufm,
U2af2, Urb1, Urb2, Usp16, Usp36, Usp39, Usp4, Utp11, Utp14a, Utp14b, Utp15, Utp18, Utp20, Utp23, Utp25, Utp3, Utp4, Utp6, Wdr12, Wdr18, Wdr3, Wdr36, Wdr43, Wdr46, Wdr55,
Wdr74, Wdr75, Wdr77, Xab2, Xpo1, Xrcc5, Ybey, Yju2, Ythdc1, Ythdf2, Zcchc4, Zfp574, Zfp622, Znhit3, Znhit6, Zrsr2
